# OFF Bipolar cell, eye

Organism: Homo sapiens
Source: Human Reference Atlas ASCT+B tables
Organ: eye
References: https://doi.org/10.1002/cne.22756; https://doi.org/10.1002/cne.903480410; https://doi.org/10.1002/(SICI)1096-9861(20000103)416:1<19::AID-CNE3>3.0.CO;2-H; https://doi.org/10.1002/cne.10491; https://doi.org/10.1016/j.preteyeres.2020.100844

Protein markers (9):
calbindin 1, calcium binding protein 1, calcium voltage-gated channel subunit alpha1 G, glycosyltransferase 1 domain containing 1, HCN1, Recoverin, Secretagogin, sodium voltage-gated channel alpha subunit 1, solute carrier family 1 member 2

Located in: inner nuclear layer
